Organism: Homo sapiens
Source: Harmonizome dataset InterPro Predicted Protein Domain Annotations
Set type: protein domain
Association: protein-protein domain associations by sequence similarity to domain signatures
Measurement: association by computational motif search

Genes (18):
ITGAV ITGA6 ITGA10 ITGA9 ITGA11 ITGAD ITGA4 ITGA5 ITGA1 ITGAM ITGA2B ITGA3 ITGAX ITGA2 ITGAE ITGA8 ITGAL ITGA7

Gene set: Integrin alpha chain
Link: https://www.ebi.ac.uk/interpro/entry/IPR000413
